Organism: Homo sapiens
Source: Enrichr library Rare Diseases AutoRIF ARCHS4 Predictions
Set type: genes associated with a disease
Resource: https://amp.pharm.mssm.edu/geneshot/

Genes (200):
SCRN1, PAFAH1B1, PEX5L, KIF5B, CADM3, NRXN2, SYT1, UNC13A, AGAP1, PRPF8, ROBO1, MAGI1, KLC2, EIF3A, PREPL, SACS, SLC22A17, PPP2R2C, G3BP2, DCTN1, CLIP3, YWHAH, UBR5, DOCK3, LANCL1,
MAP4, YWHAG, DLGAP1, TAOK1, DYNC1H1, CKAP5, AKAP11, BRSK1, GSK3B, SCN2A, KCNQ2, CLASP2, MYO5A, RANBP2, EIF4G2, DNM1, PRKDC, ANLN, ARHGAP21, NMNAT2, INPP5F, MYH10, TNKS, WDFY3, BSN,
UBFD1, UBQLN1, ARPP19, HNRNPU, APP, KCNA2, NCS1, SFPQ, CIT, PPP3R1, SPIN1, FAM168B, FAM168A, AFF4, SEPTIN8, DYNLL2, SYT11, CEP170, PSD3, STXBP1, GDI1, RIMS3, KIDINS220, LMTK2, CDC42BPB,
NDRG4, RBFOX2, MACF1, NSG2, STRN, MAP4K4, MPRIP, ZFYVE9, TRIO, CLVS2, PTPRD, TUBB, NSD1, ANK2, KIF3C, TMEM151B, KDM1A, NONO, KIF1A, NFASC, PTPN13, TUB, RAD23B, CAND1, PTPN11,
SCN8A, TMOD2, USP22, NYAP1, TNPO1, NSD2, TJP1, TNPO2, SEPTIN4, TASOR2, GTF2I, SPTBN1, CAPRIN1, EXOC6B, NAPB, MTCL1, CAMSAP2, EIF4G3, GRIN2B, PRRC2B, PANK3, ENO2, HIPK2, NLGN2, PPFIA2,
RAB3A, DST, CBX5, DYNC1LI2, LARP1, NCKAP1, SNAP91, DLG2, MAP2, SEPTIN3, MDN1, AP2B1, AK5, IPO7, ATP9A, DBN1, NEO1, DLG4, CLASP1, ARHGAP35, RAB6B, CHN1, SV2A, TPPP, ENC1,
DIP2B, GTF2IP4, SNAP25, XPO1, XPOT, DHX9, LRPPRC, SECISBP2L, MTCL2, ARHGEF12, QKI, NUCKS1, MTURN, MAPT, ADAM22, SPTAN1, ADGRL1, RTN4, IPO5, MAP1A, DCLK1, PKP4, B3GAT1, KIF5C, SYN2,
FMNL2, YLPM1, KPNB1, TRIM2, PTPRS, ADCY1, KIF5A, RAPGEF5, DNAJC6, PDZD4, SLAIN1, GNB1, QSER1, NCAM1, CHD4, ADGRB2, HUWE1, MAPK8IP1, CLTC, APLP1, RP3-403A15.5, GNAO1, FAM131B, ATP1A3, TOMM20

Gene list: Chromosome 14q partial deletions
